PHYHIPL (Homo sapiens): relations recorded in MSigDB transcription factor motif sets

PHYHIPL has its expression controlled by KLF12; NF1; REST; TFDP1.